poly(A)+ mRNA export from nucleus
Saccharomyces cerevisiae S288C, Gene Ontology annotations

The directed movement of poly(A)+ mRNA out of the nucleus into the cytoplasm.

Identifier: GO:0016973
Synonyms: poly(A) mRNA export from nucleus; poly(A)+ mRNA export from cell nucleus; poly(A)+ mRNA export out of nucleus; poly(A)+ mRNA transport from nucleus to cytoplasm; poly(A)+ mRNA-nucleus export
Parent terms: is a mRNA export from nucleus
Aspect: biological process
Evidence codes: IBA biological aspect of ancestor; IEA electronic annotation; IGI genetic interaction; IMP mutant phenotype; ISA sequence alignment

Genes annotated directly (31):
- DBP5 (ATP-dependent RNA helicase DBP5): involved in, IMP PMID:27385342; IBA
- ENP1 (snoRNA-binding rRNA-processing protein ENP1): involved in, IMP PMID:27385342
- GBP2 (single-stranded telomeric DNA-binding/mRNA-binding protein): involved in, IMP PMID:12634846; IBA
- GLE1 (nucleoporin GLE1): involved in, IMP PMID:27385342; IMP PMID:8898365; IEA; IBA
- GLE2 (RNA export factor GLE2): involved in, IMP PMID:8970155
- GSP1 (Ran GTPase GSP1): involved in, IMP PMID:7816822; IBA
- GSP2 (Ran GTPase GSP2): involved in, IBA; ISA PMID:8455603
- MEX67 (Mex67p): involved in, IMP PMID:27385342; IBA; IEA
- MLP1 (Mlp1p): involved in, IMP PMID:21036941
- MLP2 (Mlp2p): involved in, IMP PMID:21036941
- MTR2 (Mtr2p): involved in, IMP PMID:7865887; IMP PMID:9774696; IBA
- NAB2 (mRNA-binding protein NAB2): involved in, IMP PMID:11779864
- NSP1 (FG-nucleoporin NSP1): involved in, IGI with MEX67 PMID:10952996
- NUP1 (FG-nucleoporin NUP1): involved in, IMP PMID:12411502; IMP PMID:16118201; IMP PMID:7929578
- NUP116 (FG-nucleoporin NUP116): involved in, IGI with MEX67 PMID:10952996; IMP PMID:8557738; IMP PMID:9802895
- NUP133 (Nup133p): involved in, IMP PMID:21036941; IMP PMID:7813444; IBA
- NUP145 (nucleocytoplasmic transporter NUP145): involved in, IMP PMID:8044840; IMP PMID:9001245; IMP PMID:9133678; IMP PMID:9305650
- NUP159 (FG-nucleoporin NUP159): involved in, IGI with MEX67 PMID:10952996; IMP PMID:15574330; IMP PMID:27385342; IMP PMID:7744966; 3 more
- NUP2 (nucleoporin NUP2): involved in, IMP PMID:21036941
- NUP42 (FG-nucleoporin NUP42): involved in, IGI with MEX67 PMID:10952996
- NUP49 (FG-nucleoporin NUP49): involved in, IMP PMID:7813444
- NUP60 (FG-nucleoporin NUP60): involved in, IMP PMID:12411502; IMP PMID:21036941; IBA
- RSP5 (NEDD4 family E3 ubiquitin-protein ligase): involved in, IMP PMID:27385342
- SPN1 (transcription factor SPN1): involved in, IMP PMID:19034519; IBA
- SPT6 (chromatin-remodeling histone chaperone SPT6): involved in, IMP PMID:19034519
- SRM1 (Ran guanyl-nucleotide exchange factor): involved in, IMP PMID:27385342
- SSL2 (TFIIH/NER complex ATPase/helicase subunit SSL2): involved in, IMP PMID:17212653
- SUS1 (Sus1p): involved in, IMP PMID:14718168; IBA
- THO1 (Tho1p): involved in, IGI with NAB2 PMID:16738307; IBA
- UBP15 (ubiquitin-specific protease UBP15): acts upstream of or within, IGI with RSP5 PMID:33226341
- YRA2 (Yra2p): involved in, IMP PMID:11390651

Genes annotated directly: involved in, IBA (6):
HRB1 MRD1 NIC96 NUP120 THO2 THP1
